Cell type: Endothelial cell, Blood vessel
Species: Mus musculus
Database: CellMarker 2.0
Cell Ontology: CL:0000115
Papers: Decreased Jagged1 expression in vascular smooth muscle cells delays endothelial regeneration in arteriovenous graft. Cardiovascular research 2020 (PMID 31913453) | Author Correction: Single-cell profiling reveals heterogeneity and functional patterning of GPCR expression in the vascular system. Nature communications 2019 (PMID 30923344) | miR-19a-3p containing exosomes improve function of ischaemic myocardium upon shock wave therapy. Cardiovascular research 2019 (PMID 31410448) | RIP1 kinase mediates angiogenesis by modulating macrophages in experimental neovascularization. Proceedings of the National Academy of Sciences of the United States of America 2019 (PMID 31685620) | TWIST2-Reprogrammed Endothelial Cell Transplantation Potentiates Neovascularization-Mediated Diabetic Wound Tissue Regeneration. Diabetes 2020 (PMID 32234721) | Endothelial to mesenchymal transition contributes to nicotine-induced atherosclerosis. Theranostics 2020 (PMID 32373212) | Single-cell RNA sequencing reveals cell type- and artery type-specific vascular remodelling in male spontaneously hypertensive rats. Cardiovascular research 2020 (PMID 32589721) | KLF4 (Kruppel-Like Factor 4)-Dependent Perivascular Plasticity Contributes to Adipose Tissue inflammation. Arteriosclerosis, thrombosis, and vascular biology 2020 (PMID 33054397)
Tissue: Blood vessel
Condition: normal

Marker genes (76):
- 1700009J07Rik (RIKEN cDNA 1700009J07 gene): experiment (PMID 31712416)
- 3110099E03Rik (RIKEN cDNA 3110099E03 gene): experiment (PMID 31712416)
- 6030468B19Rik (RIKEN cDNA 6030468B19 gene): experiment (PMID 31712416)
- 6030498E09Rik (RIKEN cDNA 6030498E09 gene): experiment (PMID 31712416)
- A2m (alpha-2-macroglobulin): experiment (PMID 31712416)
- Adamdec1 (ADAM-like, decysin 1): experiment (PMID 31712416)
- Angpt2 (angiopoietin 2): experiment (PMID 32234721)
- Anpep (alanyl aminopeptidase, membrane): company (PMID )
- Calca (calcitonin/calcitonin-related polypeptide, alpha): experiment (PMID 31712416)
- CD182: company (PMID )
- CD282: company (PMID )
- Cd34 (CD34 antigen): company (PMID )
- Cd44 (CD44 antigen): company (PMID )
- CD62: company (PMID )
- Cd93 (CD93 antigen): company (PMID )
- Cdh5 (cadherin 5): experiment (PMID 32373212)
- Cldn13 (claudin 13): experiment (PMID 31712416)
- Dyrk4 (dual-specificity tyrosine phosphorylation regulated kinase 4): experiment (PMID 31712416)
- E130006D01Rik (RIKEN cDNA E130006D01 gene): experiment (PMID 31712416)
- Edn1 (endothelin 1): experiment (PMID 32234721)
- Edn3 (endothelin 3): experiment (PMID 31712416)
- Eng (endoglin): reported as CD105; company (PMID )
- Ermap (erythroblast membrane-associated protein): experiment (PMID 31712416)
- Fcnb,: experiment (PMID 31712416)
- Flt1 (FMS-like tyrosine kinase 1): reported as VEGFR1; experiment (PMID 32234721)
- Flt4 (FMS-like tyrosine kinase 4): company (PMID )
- Foxl2 (forkhead box L2): experiment (PMID 31712416)
- Foxq1,: experiment (PMID 31712416)
- Gals3st4: experiment (PMID 31712416)
- Gata5 (GATA binding protein 5): experiment (PMID 31712416)
- Gm10384 (predicted gene 10384): experiment (PMID 31712416)
- Gm13994: experiment (PMID 31712416)
- Gm16565: experiment (PMID 31712416)
- Gm17234: experiment (PMID 31712416)
- Icam1 (intercellular adhesion molecule 1): reported as CD54; company (PMID )
- Icam2 (intercellular adhesion molecule 2): reported as CD102; company (PMID )
- Ifngr1 (interferon gamma receptor 1): reported as CD119; company (PMID )
- Il13ra2 (interleukin 13 receptor, alpha 2): experiment (PMID 31712416)
- Il3ra (interleukin 3 receptor, alpha chain): reported as CD123; company (PMID )
- Itga2 (integrin alpha 2): company (PMID )
- Itgbl1 (integrin, beta-like 1): experiment (PMID 31712416)
- Kdr (kinase insert domain protein receptor): experiment (PMID 32234721)
- Krtdap (keratinocyte differentiation associated protein): experiment (PMID 31712416)
- Lgr5 (leucine rich repeat containing G protein coupled receptor 5): experiment (PMID 31712416)
- Ly6c1 (lymphocyte antigen 6 family member C1): company (PMID )
- Lyve1 (lymphatic vessel endothelial hyaluronan receptor 1): company (PMID )
- Mcam (melanoma cell adhesion molecule): reported as CD146; experiment (PMID 32234721)
- MHC class II: company (PMID )
- Mymk (myomaker, myoblast fusion factor): reported as Tmem8c; experiment (PMID 31712416)
- Ndnf (neuron-derived neurotrophic factor): experiment (PMID 31712416)
- Nos3 (nitric oxide synthase 3, endothelial cell): reported as eNOS; experiment (PMID 32234721)
- Nrp1 (neuropilin 1): experiment (PMID 32234721)
- Nrp2 (neuropilin 2): experiment (PMID 32234721)
- Pcsk1 (proprotein convertase subtilisin/kexin type 1): reported as Nec-1; experiment (PMID 31685620)
- Pecam1 (platelet/endothelial cell adhesion molecule 1): company (PMID ); experiment (PMID 31410448, 31913453, 32234721, 32373212); review (PMID 33367832)
- Plvap (plasmalemma vesicle associated protein): company (PMID )
- Podoplanin: company (PMID )
- Rad54b (RAD54 homolog B (S. cerevisiae)): experiment (PMID 31712416)
- rEC-D14: experiment (PMID 32234721)
- Rflna (refilin A): reported as Fam101a; experiment (PMID 31712416)
- Serpina3i (serine (or cysteine) peptidase inhibitor, clade A, member 3I): experiment (PMID 31712416)
- Slc19a3 (solute carrier family 19, member 3): experiment (PMID 31712416)
- Slco1c1 (solute carrier organic anion transporter family, member 1c1): experiment (PMID 31712416)
- Smc1b (structural maintenance of chromosomes 1B): experiment (PMID 31712416)
- Sox15 (SRY (sex determining region Y)-box 15): experiment (PMID 31712416)
- Sprr2b (small proline-rich protein 2B): experiment (PMID 31712416)
- Tek (TEK receptor tyrosine kinase): experiment (PMID 32234721)
- Tmem132e (transmembrane protein 132E): experiment (PMID 31712416)
- U90926 (cDNA sequence U90926): experiment (PMID 31712416)
- Ush1g (USH1 protein network component sans): experiment (PMID 31712416)
- Vcam1 (vascular cell adhesion molecule 1): reported as CD106; company (PMID )
- VE-cadherin: experiment (PMID 31913453, 32234721)
- Vwf (Von Willebrand factor): experiment (PMID 32589721)
- Wnt9b (WNT family member 9B): experiment (PMID 31712416)
- Zfp985 (zinc finger protein 985): reported as Gm13154; experiment (PMID 31712416)
- Zic3 (zinc finger protein of the cerebellum 3): experiment (PMID 31712416)
